Organism: Homo sapiens
Source: GeneSigDB
Tissue: Leukemia
Study organism: Human
Platform: affy_HG-U95Av2
Source paper: PMID 16597596, TableS2-31

Genes (49):
UBTF, DPAGT1, BDH1, ECH1, IREB2, GCDH, SLC25A11, RAB9A, SCAP, SLC38A10, DCAF7, SP100, EXOSC2, POP5, RALA, ALG8, RABEPK, DYNLL1, CDIPT, SNX17, CYB561D2, IFT27, PCYT2, YIF1A, TRAPPC12,
MALT1, MRPL40, PIGF, BCAT2, SDS, BCS1L, GPAA1, GART, COPS7A, CYRIA, MRPS11, PPP1R16B, ACD, UBE3B, COMMD4, UROS, RBM10, SMAD3, G3BP1, IL10RA, TAB2, DHRS3, HERPUD1, ZFTRAF1

Signature: Leukemia_Wilson06_50genes_DifferentialClusterC
Table S2.3. Genes with differential expression patterns between VxInsight cluster C and the rest of the cases
